Organism: Schizosaccharomyces pombe
Source: Gene Ontology annotations
Aspect: biological process
Evidence codes: IMP mutant phenotype

Genes annotated directly (2):
- scs7 (sphingolipid alpha-hydroxylase): involved in, IMP PMID:20388730
- sur2 (sphingosine hydroxylase/sphingolipid delta-4 desaturase Sur2): involved in, IMP PMID:20388730

Further genes annotated to more specific terms (6):
aur1, imt1, imt2, imt3, kei1, pvg2

GO term: mannosyl-inositol phosphorylceramide metabolic process
The chemical reactions and pathways involving mannosyl-inositol phosphorylceramide, any lipid with a phosphodiester bridge between an inositol residue and the ceramide group which contains a phosphoryl (-P(O)=) groups and a mannose derivative.
Identifier: GO:0006675
Synonyms: mannose inositol phosphoceramide metabolic process; mannose inositol phosphoceramide metabolism; mannose-inositol-P-ceramide (MIPC) metabolic process; mannose-inositol-P-ceramide (MIPC) metabolism; mannosyl-inositol-phosphorylceramide metabolism; MIPC metabolic process
Parent terms: is a inositol phosphoceramide metabolic process; is a glycosphingolipid metabolic process
Child terms with annotated genes: mannosyl-inositol phosphorylceramide biosynthetic process (8)
